GO term: Golgi membrane
Species: Danio rerio
Database: Gene Ontology annotations
Description: The lipid bilayer surrounding any of the compartments of the Golgi apparatus.
Identifier: GO:0000139
Synonyms: Golgi apparatus membrane
Parent terms: is a bounding membrane of organelle; part of Golgi apparatus
Aspect: cellular component
Evidence codes: EXP inferred from experiment; IBA biological aspect of ancestor; IDA direct assay; IEA electronic annotation; ISS sequence or structural similarity

Genes annotated directly (11):
- aldh7a1 (aldehyde dehydrogenase 7 family, member A1): is active in, ISS | located in, ISS; IEA
- asah2 (N-acylsphingosine amidohydrolase 2): located in, IDA PMID:15271994; ISS; IEA
- hace1 (HECT domain and ankyrin repeat containing E3 ubiquitin protein ligase 1): is active in, IBA | located in, ISS
- mymk (myomaker, myoblast fusion factor): located in, ISS
- pgap2 (post-GPI attachment to proteins 2): located in, IEA; ISS
- slc30a5 (solute carrier family 30 member 5): located in, ISS
- slc35a4 (solute carrier family 35 member A4): is active in, IBA | located in, IEA; ISS
- slc35a5 (solute carrier family 35 member A5): is active in, ISS; IBA | located in, IEA; ISS
- tspan36 (tetraspanin 36): located in, EXP PMID:24734316; IEA
- ubiad1 (UbiA prenyltransferase domain containing 1): is active in, IBA | located in, IDA PMID:23374346; IEA
- uxs1 (UDP-glucuronate decarboxylase 1): is active in, ISS

Genes annotated directly: is active in, IBA | located in, IEA (29):
- b3gnt5b (UDP-GlcNAc:betaGal beta-1,3-N-acetylglucosaminyltransferase 5b)
- glg1a (golgi glycoprotein 1a)
- b3gnt2l (UDP-GlcNAc:betaGal beta-1,3-N-acetylglucosaminyltransferase 2, like)
- manea (mannosidase, endo-alpha)
- im:7160088 (im:7160088)
- lman2 (lectin, mannose binding 2)
- vps45 (vacuolar protein sorting 45 homolog)
- si:dkey-160o24.3 (si:dkey-160o24.3)
- st6galnac1.1 (ST6 (alpha-N-acetyl-neuraminyl-2,3-beta-galactosyl-1,3)-N-acetylgalactosaminide alpha-2,6-sialyltransferase 1, tandem duplicate 1)
- ergic1 (endoplasmic reticulum-golgi intermediate compartment 1)
- slc35b4 (solute carrier family 35 member B4)
- b3galt4 (beta-1,3-galactosyltransferase 4)
- pomgnt1 (protein O-linked mannose N-acetylglucosaminyltransferase 1 (beta 1,2-))
- sys1 (SYS1 golgi trafficking protein)
- man2a1 (mannosidase, alpha, class 2A, member 1)
- man2a2 (mannosidase, alpha, class 2A, member 2)
- copg2 (coat protein complex I subunit gamma 2)
- b3galt10.2
- b3gnt9 (UDP-GlcNAc:betaGal beta-1,3-N-acetylglucosaminyltransferase 9)
- b3gnt2a (UDP-GlcNAc:betaGal beta-1,3-N-acetylglucosaminyltransferase 2a)
- b3galt1a (beta-1,3-galactosyltransferase 1a)
- slc35a3a (solute carrier family 35 member A3a)
- b3gnt3.2 (UDP-GlcNAc:betaGal beta-1,3-N-acetylglucosaminyltransferase 3, tendem duplicate 2)
- b3gat1a (beta-1,3-glucuronyltransferase 1 (glucuronosyltransferase P) a)
- b3gnt5a (UDP-GlcNAc:betaGal beta-1,3-N-acetylglucosaminyltransferase 5a)
- gosr1 (golgi SNAP receptor complex member 1)
- golga5 (golgin A5)
- b3galnt2 (beta-1,3-N-acetylgalactosaminyltransferase 2)
- b3gat3 (beta-1,3-glucuronyltransferase 3 (glucuronosyltransferase I))

Genes annotated directly: located in, ISS; IEA (68):
armh3, b4gat1, chpt1, clcc1, clstn1, clstn2a, clstn3, cog4, copb1, emp2, fam20b, fzd5, glceb, glt8d1, gnptab, ihhb, kdelr2a, kdelr3, large1, large2, litaf, lpcat1, lpcat2, lyset, marchf2,
mgat4b, mmgt1, nmnat2, nras, otofa, pdcd10a, pdcd10b, pi4k2b, psen1, psen2, pxylp1, rab11fip3, rhbdf1a, rxylt1, sacm1la, sacm1lb, scamp5a, scoca, shha, shhb, slc10a7, slc30a7, slc39a13, smpd4, spring1,
sting1, surf4, tmco1, tpst1, wscd2, yipf6, zdhhc12a, zdhhc12b, zdhhc18a, zdhhc18b, zdhhc2, zdhhc20a, zdhhc21, zdhhc23b, zdhhc3a, zdhhc7, zdhhc8b, zdhhc9

Genes annotated directly: is active in, IBA (25):
- acer2 (alkaline ceramidase 2)
- blzf1 (basic leucine zipper nuclear factor 1)
- ergic3 (ERGIC and golgi 3)
- ftcd (formimidoyltransferase cyclodeaminase)
- golga3 (golgin A3)
- ldlrad4a (low density lipoprotein receptor class A domain containing 4a)
- ldlrad4b (low density lipoprotein receptor class A domain containing 4b)
- man1a1 (mannosidase, alpha, class 1A, member 1)
- man1a2 (mannosidase, alpha, class 1A, member 2)
- pcsk7 (proprotein convertase subtilisin/kexin type 7)
- sec22ba (SEC22 homolog B, vesicle trafficking protein a)
- sec22bb (SEC22 homolog B, vesicle trafficking protein b)
- sgms2a (sphingomyelin synthase 2a)
- sh3bp5a (SH3-domain binding protein 5a (BTK-associated))
- si:ch73-91k6.2 (si:ch73-91k6.2)
- slc35b1 (solute carrier family 35 member B1)
- slc35c1 (solute carrier family 35 member C1)
- slc35d1b (solute carrier family 35 member D1b)
- slc35d3 (solute carrier family 35 member D3)
- slc35e3 (solute carrier family 35 member E3)
- slc71a1-1 (solute carrier family 71 member 1-1)
- srgn (serglycin)
- stx5al (syntaxin 5A, like)
- tmed8 (transmembrane p24 trafficking protein 8)
- tmem181 (transmembrane protein 181)

Genes annotated directly: located in, IEA (176):
gba2, mgat1b, sh3glb1b, gorasp1b, chst12a, pofut4, cog3, napepld, dop1a, abca5, galnt12, arhgap21a, chst12b.5, atl1, mapkap1, b3gnt2b, stx12l, arfip2b, rnf24, si:dkey-199f5.8, mgat4a, chst11, arl3a, wls, chst12b.6,
si:ch211-225b10.3, b4galt4, trim23, b4galt2, rab44, mbtps1, golph3b, snapin, hs3st3b1a, plpp3, xylt2, cog5, galnt9, st8sia5, st6galnac2, gal3st1a, maneal, zmp:0000001331, tnksb, cog6, scocb, arfip2a, b4galt3, cog1, tmem87b,
galnt3, galnt17, arfgap2, si:ch73-62b13.1, gorasp1a, chst10, rhbdf1b, st6galnac5b, pofut3, gal3st4, scap, chst2a, fndc3a, ndst3, chst12b.4, gal3st2, stx10, galnt18b, b3gnt3.3, st6galnac, abcb6a, slc16a13, galnt8b.1, chst13, gcnt3,
ndst2a, pld1a, gad2, dbnlb, st8sia7.2, tmem167a, st6galnac5a, chst8, chst2b, st8sia7.1, sppl2b, otofb, st3gal3b, slc50a1, ykt6, slc9d1, chst12b.3, b4galt1, si:dkey-121b10.7, golim4a, b3gat1b, si:dkey-246g23.4, si:ch211-216b21.2, abcb6b, gcnt4b.1,
tnksa, yipf1, st8sia6, pikfyve, clstn2b, rfng, gcnt4a, sec16a, st8sia1, gal3st1b, chst14, hs2st1b, chst3a, usta, st3gal3a, arhgap21b, rock1, galnt7, pitpnb, slc35a2, galntl6, chst7, chst1, galnt10, usp32,
cav1, b3gnt3.1, acbd3, stx12, b4galt7, sgms1a, ece2b, galnt13, golt1a, arl3b, galnt14, galnt1, si:dkey-175m17.6, dop1b, bet1l, gcnt4b.2, leprot, ndfip1l, sh3glb1a, zgc:101663, galnt8a.1, galnt2, cav4a, st3gal2, marchf4a,
golim4b, b4galnt1b, mfng, galnt11, snap29, hs3st4, ap3d1, golt1ba, stx16, zdhhc23a, tmem167b, gper1, gal3st3, marchf9, mtor, mgat1a, gcnt7, ndst2b, galnt8b.2, arfip1, zgc:162698, si:ch211-269c21.2, galnt16, st6galnac6, golga7bb,
b4galnt2.1

Genes annotated directly: is active in, IBA | located in, ISS; IEA (10):
casd1 hpda naa60 pgap3 unc50 yif1a yif1b zdhhc13 zdhhc17 zgc:162255
